Organism: Homo sapiens
Source: MSigDB 2026.2.Hs, GO biological process

Members (10):
VAMP8, LYN, CSF2, SNAP23, BTK, SNX4, EDN1, SLC18A2, PLA2G3, VAMP7

Gene set: GOBP_HISTAMINE_SECRETION
histamine secretion
Exact source: GO:0001821
